# Elevated expression in Apical squamous epithelial cells (cell type group) (part 2 of 2)

Organism: Homo sapiens
Source: Human Protein Atlas

Genes, continued:
- MAX: (cell type enhanced, 764.2 nCPM)
- MBLAC1: (cell type enhanced, 31.5 nCPM)
- MBOAT2: (cell type enhanced, 1372.2 nCPM)
- MC5R: (group enriched, 2.4 nCPM)
- MCF2L2: (cell type enhanced, 732.1 nCPM)
- MCTS1: (cell type enhanced, 232.5 nCPM)
- MCUR1: (cell type enhanced, 639.3 nCPM)
- MDFI: (group enriched, 203.5 nCPM)
- MED31: (cell type enhanced, 240.6 nCPM)
- MED8: (cell type enhanced, 233.2 nCPM)
- MFSD1: (cell type enhanced, 426.5 nCPM)
- MGAT1: (cell type enhanced, 560.6 nCPM)
- MGLL: (cell type enhanced, 1199.2 nCPM)
- MGST2: (cell type enhanced, 1055.4 nCPM)
- MICALL1: (cell type enhanced, 84.4 nCPM)
- MIDN: (cell type enhanced, 772.5 nCPM)
- MIEN1: (cell type enhanced, 443.5 nCPM)
- MIMS1: (cell type enhanced, 171.4 nCPM)
- MINDY1: (cell type enhanced, 150.4 nCPM)
- MINK1: (cell type enhanced, 233.9 nCPM)
- MKNK2 (MAPK interacting serine/threonine kinase 2): (cell type enhanced, 726.9 nCPM)
- MMADHC: (cell type enhanced, 440.2 nCPM)
- MOB2: (cell type enhanced, 264.7 nCPM)
- MOB4: (cell type enhanced, 237.4 nCPM)
- MOSPD1: (cell type enhanced, 273.4 nCPM)
- MPST (mercaptopyruvate sulfurtransferase): (cell type enhanced, 675.2 nCPM)
- MPZL2: (cell type enhanced, 1437.9 nCPM)
- MPZL3: (cell type enhanced, 693.9 nCPM)
- MREG: (cell type enhanced, 292.6 nCPM)
- MRGPRX3 (MAS related GPR family member X3): (cell type enhanced, 2.5 nCPM)
- MRPL49: (cell type enhanced, 118.9 nCPM)
- MRPS10: (cell type enhanced, 621.3 nCPM)
- MRPS18A: (cell type enhanced, 325.2 nCPM)
- MSMO1: (cell type enhanced, 981.0 nCPM)
- MSRB1: (cell type enhanced, 254.6 nCPM)
- MTERF4: (cell type enhanced, 296.1 nCPM)
- MTPN: (cell type enhanced, 1408.7 nCPM)
- MUC21: (cell type enriched, 101.2 nCPM)
- MVB12A: (cell type enhanced, 241.9 nCPM)
- MVD: (cell type enhanced, 229.3 nCPM)
- MVK: (cell type enhanced, 202.5 nCPM)
- MXD1: (group enriched, 5212.2 nCPM)
- MYD88: (cell type enhanced, 111.1 nCPM)
- MYEOV: (cell type enriched, 291.1 nCPM)
- MYL12A: (cell type enhanced, 5197.4 nCPM)
- MYL12B: (cell type enhanced, 4984.3 nCPM)
- MYO6: (cell type enhanced, 1109.3 nCPM)
- N4BP3: (group enriched, 255.7 nCPM)
- NAA20: (cell type enhanced, 1708.5 nCPM)
- NACA: (cell type enhanced, 7146.6 nCPM)
- NAGK: (cell type enhanced, 458.9 nCPM)
- NAPRT: (group enriched, 900.8 nCPM)
- NBEAL2 (neurobeachin like 2): (cell type enhanced, 141.8 nCPM)
- NCCRP1: (cell type enriched, 6312.9 nCPM)
- NDFIP2: (cell type enhanced, 719.9 nCPM)
- NDRG1: (cell type enhanced, 750.7 nCPM)
- NDRG2: (cell type enhanced, 729.6 nCPM)
- NDUFB11: (cell type enhanced, 1352.4 nCPM)
- NDUFB3: (cell type enhanced, 767.7 nCPM)
- NECTIN1: (cell type enhanced, 260.8 nCPM)
- NECTIN2: (cell type enhanced, 597.7 nCPM)
- NECTIN4: (group enriched, 743.5 nCPM)
- NET1: (cell type enhanced, 776.6 nCPM)
- NHERF1: (cell type enhanced, 681.6 nCPM)
- NHP2: (cell type enhanced, 677.5 nCPM)
- NHSL1: (cell type enhanced, 825.8 nCPM)
- NIBAN2: (cell type enriched, 2283.1 nCPM)
- NIPAL1: (cell type enhanced, 263.9 nCPM)
- NKIRAS2: (cell type enhanced, 121.6 nCPM)
- NKX2-8: (cell type enhanced, 20.9 nCPM)
- NLRX1: (cell type enhanced, 207.9 nCPM)
- NMRK1: (cell type enriched, 1132.6 nCPM)
- NMU: (group enriched, 410.5 nCPM)
- NOD2: (cell type enhanced, 57.1 nCPM)
- NOL3: (cell type enhanced, 329.0 nCPM)
- NOP10: (cell type enhanced, 1320.6 nCPM)
- NOTCH2NLR: (cell type enhanced, 4.5 nCPM)
- NOXO1: (cell type enhanced, 93.1 nCPM)
- NPAS2: (cell type enhanced, 780.5 nCPM)
- NPEPPS: (cell type enhanced, 1612.7 nCPM)
- NR1D1: (cell type enhanced, 146.7 nCPM)
- NRBP1: (cell type enhanced, 527.3 nCPM)
- NRTN: (cell type enhanced, 136.8 nCPM)
- NSDHL: (cell type enhanced, 238.6 nCPM)
- NUAK2 (NUAK family kinase 2): (cell type enhanced, 561.1 nCPM)
- NUCB2 (nucleobindin 2): (cell type enhanced, 3054.5 nCPM)
- NUDT8: (cell type enhanced, 290.3 nCPM)
- OAS1: (cell type enhanced, 839.6 nCPM)
- OAS2: (cell type enhanced, 31.8 nCPM)
- OAS3: (cell type enhanced, 64.1 nCPM)
- OASL (2'-5'-oligoadenylate synthetase like): (cell type enhanced, 110.1 nCPM)
- OR6C2: (cell type enhanced, 1.5 nCPM)
- ORMDL2: (cell type enhanced, 805.3 nCPM)
- OSBPL2: (cell type enhanced, 289.1 nCPM)
- OSTF1: (cell type enhanced, 1097.7 nCPM)
- OTOP3: (cell type enhanced, 61.7 nCPM)
- OVOL1: (cell type enhanced, 604.2 nCPM)
- P2RY2: (cell type enhanced, 114.2 nCPM)
- P4HB: (cell type enhanced, 2747.6 nCPM)
- PABPC1: (cell type enhanced, 8505.5 nCPM)
- PACSIN3: (cell type enhanced, 176.1 nCPM)
- PADI1: (cell type enhanced, 5.9 nCPM)
- PADI3: (group enriched, 4.4 nCPM)
- PAF1: (cell type enhanced, 157.3 nCPM)
- PAK6: (cell type enhanced, 31.8 nCPM)
- PANK2: (cell type enhanced, 428.5 nCPM)
- PAX9: (cell type enriched, 1282.1 nCPM)
- PCBP1: (cell type enhanced, 1253.8 nCPM)
- PCDH1: (cell type enhanced, 272.7 nCPM)
- PDCD10: (cell type enhanced, 489.9 nCPM)
- PDCD6IP: (cell type enhanced, 620.3 nCPM)
- PDZD11: (cell type enhanced, 186.1 nCPM)
- PDZK1IP1: (cell type enhanced, 2333.3 nCPM)
- PEA15: (cell type enhanced, 544.1 nCPM)
- PERP: (cell type enhanced, 18030.6 nCPM)
- PGAM1: (cell type enhanced, 175.7 nCPM)
- PGAP3: (cell type enhanced, 50.2 nCPM)
- PGD: (cell type enhanced, 1297.4 nCPM)
- PGK1: (cell type enhanced, 1662.0 nCPM)
- PGLS: (cell type enhanced, 555.7 nCPM)
- PGLYRP3: (group enriched, 227.2 nCPM)
- PGLYRP4: (cell type enhanced, 38.6 nCPM)
- PGM2: (cell type enhanced, 284.6 nCPM)
- PHACTR4: (cell type enhanced, 986.7 nCPM)
- PHF23: (cell type enhanced, 192.4 nCPM)
- PHLDA1: (cell type enriched, 3779.3 nCPM)
- PHLDA3: (cell type enhanced, 184.3 nCPM)
- PHLDB3: (cell type enhanced, 596.2 nCPM)
- PI3: (cell type enriched, 14978.0 nCPM)
- PI4K2A: (cell type enhanced, 101.6 nCPM)
- PIM1: (cell type enriched, 1769.1 nCPM)
- PINK1: (cell type enhanced, 207.9 nCPM)
- PITX1: (cell type enhanced, 3695.3 nCPM)
- PKP1: (group enriched, 705.4 nCPM)
- PKP3: (cell type enhanced, 1282.3 nCPM)
- PLA2G3: (cell type enhanced, 17.3 nCPM)
- PLA2G4D: (cell type enhanced, 11.0 nCPM)
- PLA2G4E: (cell type enhanced, 56.4 nCPM)
- PLAC8: (cell type enhanced, 2723.8 nCPM)
- PLBD1 (phospholipase B domain containing 1): (cell type enhanced, 691.2 nCPM)
- PLCD1: (cell type enhanced, 94.6 nCPM)
- PLCXD1: (cell type enhanced, 178.8 nCPM)
- PLD2: (cell type enhanced, 149.7 nCPM)
- PLEKHF1: (cell type enhanced, 160.9 nCPM)
- PLEKHG6: (cell type enhanced, 124.8 nCPM)
- PLEKHN1 (pleckstrin homology domain containing N1): (cell type enhanced, 306.9 nCPM)
- PLIN3: (cell type enhanced, 1077.1 nCPM)
- PLK3: (cell type enhanced, 391.7 nCPM)
- PLP2: (cell type enhanced, 1071.2 nCPM)
- PLS3: (cell type enhanced, 826.7 nCPM)
- PLSCR1: (cell type enhanced, 626.4 nCPM)
- PMAIP1: (cell type enhanced, 770.5 nCPM)
- PMM1: (cell type enriched, 878.9 nCPM)
- PMVK: (cell type enhanced, 415.9 nCPM)
- PNLIPRP3: (cell type enhanced, 59.7 nCPM)
- POF1B: (cell type enhanced, 373.5 nCPM)
- POFUT4: (group enriched, 254.1 nCPM)
- POLR1D: (cell type enhanced, 1418.9 nCPM)
- POLR2J3-UPK3BL2 (POLR2J3-UPK3BL2 readthrough): (cell type enhanced, 2.6 nCPM)
- PORCN: (cell type enhanced, 99.7 nCPM)
- PPA1: (cell type enhanced, 1223.0 nCPM)
- PPDPF: (cell type enriched, 18164.9 nCPM)
- PPIC (peptidylprolyl isomerase C): (cell type enhanced, 656.8 nCPM)
- PPIF: (cell type enhanced, 329.4 nCPM)
- PPL: (cell type enriched, 5894.4 nCPM)
- PPP1CA: (cell type enhanced, 821.4 nCPM)
- PPP1R13L: (cell type enhanced, 469.9 nCPM)
- PPP1R3C: (cell type enhanced, 1168.9 nCPM)
- PPP1R3D: (cell type enhanced, 46.1 nCPM)
- PPP1R3G: (cell type enriched, 66.7 nCPM)
- PPP2R1A: (cell type enhanced, 661.1 nCPM)
- PPP2R2A: (cell type enhanced, 888.6 nCPM)
- PPP2R2C: (cell type enhanced, 337.9 nCPM)
- PPP4C: (cell type enhanced, 677.9 nCPM)
- PPP4R1: (cell type enhanced, 724.6 nCPM)
- PRDM1: (group enriched, 1165.4 nCPM)
- PRDX1: (cell type enhanced, 3623.3 nCPM)
- PRDX5: (cell type enhanced, 4100.4 nCPM)
- PRDX6: (cell type enhanced, 2464.3 nCPM)
- PRELID1: (cell type enhanced, 1031.9 nCPM)
- PRELID3B: (cell type enhanced, 617.5 nCPM)
- PRKAB1: (cell type enhanced, 85.0 nCPM)
- PRMT5: (cell type enhanced, 103.3 nCPM)
- PROM2: (cell type enhanced, 201.4 nCPM)
- PRPSAP1: (cell type enhanced, 251.0 nCPM)
- PRRG2: (cell type enhanced, 84.8 nCPM)
- PRRG4 (proline rich and Gla domain 4): (cell type enhanced, 424.3 nCPM)
- PRSS22: (cell type enhanced, 151.3 nCPM)
- PRSS27: (cell type enriched, 7187.0 nCPM)
- PRSS3: (group enriched, 4350.8 nCPM)
- PRSS8: (cell type enhanced, 887.1 nCPM)
- PSCA: (group enriched, 9592.0 nCPM)
- PSMB6: (cell type enhanced, 728.5 nCPM)
- PSMC6: (cell type enhanced, 607.6 nCPM)
- PTK6: (cell type enriched, 774.1 nCPM)
- PUSL1: (cell type enriched, 275.8 nCPM)
- PWWP2B: (cell type enhanced, 123.5 nCPM)
- PYM1: (cell type enhanced, 487.0 nCPM)
- QSOX1: (cell type enhanced, 955.9 nCPM)
- RAB10: (cell type enhanced, 5965.4 nCPM)
- RAB11A: (cell type enhanced, 4604.1 nCPM)
- RAB11FIP1 (RAB11 family interacting protein 1): (cell type enhanced, 2111.6 nCPM)
- RAB18: (cell type enhanced, 656.7 nCPM)
- RAB22A: (cell type enhanced, 311.0 nCPM)
- RAB25: (group enriched, 3926.5 nCPM)
- RAB2A: (cell type enhanced, 2185.7 nCPM)
- RAB5A: (cell type enhanced, 511.0 nCPM)
- RAB5B: (cell type enhanced, 356.8 nCPM)
- RAB5IF: (cell type enriched, 2431.0 nCPM)
- RAB7A (RAB7A, member RAS oncogene family): (cell type enhanced, 2095.2 nCPM)
- RABGGTA: (cell type enhanced, 201.6 nCPM)
- RAC1: (cell type enhanced, 6771.9 nCPM)
- RAET1E: (cell type enhanced, 13.1 nCPM)
- RAET1G: (group enriched, 74.4 nCPM)
- RAET1L: (cell type enriched, 594.2 nCPM)
- RALA: (cell type enhanced, 1857.8 nCPM)
- RALB: (cell type enhanced, 374.6 nCPM)
- RAMAC: (cell type enhanced, 38.9 nCPM)
- RANBP9: (cell type enhanced, 1328.5 nCPM)
- RAPGEFL1 (Rap guanine nucleotide exchange factor like 1): (cell type enhanced, 249.4 nCPM)
- RARG: (cell type enhanced, 393.9 nCPM)
- RASAL1: (cell type enhanced, 206.8 nCPM)
- RASGEF1B (RasGEF domain family member 1B): (cell type enhanced, 1489.4 nCPM)
- RASSF10: (cell type enhanced, 22.0 nCPM)
- RBM8A: (cell type enhanced, 376.1 nCPM)
- RBP7: (group enriched, 586.6 nCPM)
- RDH12: (cell type enhanced, 128.0 nCPM)
- RECQL5: (cell type enhanced, 118.2 nCPM)
- REEP4: (cell type enhanced, 351.0 nCPM)
- RELA: (cell type enhanced, 155.6 nCPM)
- RELCH (RAB11 binding and LisH domain, coiled-coil and HEAT repeat containing): (cell type enhanced, 454.0 nCPM)
- RER1: (cell type enhanced, 1550.1 nCPM)
- REXO2: (cell type enhanced, 1142.1 nCPM)
- RGS14: (cell type enhanced, 113.1 nCPM)
- RGS17: (cell type enhanced, 147.9 nCPM)
- RHBDF1: (cell type enhanced, 49.4 nCPM)
- RHBDL2: (cell type enhanced, 319.3 nCPM)
- RHBG: (cell type enhanced, 72.1 nCPM)
- RHCG: (group enriched, 45474.5 nCPM)
- RHOD: (cell type enriched, 2152.5 nCPM)
- RHOG: (cell type enhanced, 512.9 nCPM)
- RHOV: (cell type enhanced, 890.8 nCPM)
- RIOK3: (cell type enhanced, 1542.4 nCPM)
- RIPK4: (cell type enhanced, 267.2 nCPM)
- RIT1: (cell type enhanced, 417.4 nCPM)
- RLIG1: (group enriched, 459.9 nCPM)
- RMND5A: (cell type enhanced, 488.0 nCPM)
- RMND5B: (group enriched, 527.4 nCPM)
- RNASE7: (cell type enriched, 340.6 nCPM)
- RNF11: (cell type enhanced, 698.9 nCPM)
- RNF141: (group enriched, 695.9 nCPM)
- RNF169: (cell type enhanced, 380.8 nCPM)
- RNF181: (cell type enhanced, 678.5 nCPM)
- RNF208: (cell type enhanced, 86.3 nCPM)
- RNF222: (cell type enriched, 203.6 nCPM)
- RNF223: (cell type enriched, 440.6 nCPM)
- RNF224 (ring finger protein 224): (cell type enriched, 23.2 nCPM)
- RNPEPL1: (cell type enhanced, 168.8 nCPM)
- ROMO1: (cell type enhanced, 944.4 nCPM)
- RPIA: (cell type enhanced, 284.9 nCPM)
- RPL18: (cell type enhanced, 10031.4 nCPM)
- RPL28: (cell type enhanced, 15120.7 nCPM)
- RPL36AL: (cell type enhanced, 2928.7 nCPM)
- RPS6KB2 (ribosomal protein S6 kinase B2): (cell type enhanced, 358.4 nCPM)
- RPSA2: (cell type enhanced, 189.8 nCPM)
- RSPH3: (cell type enhanced, 187.5 nCPM)
- RTKN2: (cell type enhanced, 392.6 nCPM)
- RTL8C: (cell type enhanced, 250.4 nCPM)
- RUSC1: (cell type enhanced, 140.9 nCPM)
- S100A10: (cell type enriched, 40253.4 nCPM)
- S100A11: (cell type enhanced, 45082.4 nCPM)
- S100A13: (cell type enhanced, 855.7 nCPM)
- S100A14: (group enriched, 56118.8 nCPM)
- S100A16 (S100 calcium binding protein A16): (group enriched, 21739.8 nCPM)
- S100A2: (group enriched, 19225.2 nCPM)
- S100A7: (group enriched, 11223.9 nCPM)
- S100A7A: (group enriched, 27.6 nCPM)
- S100A8: (group enriched, 442326.6 nCPM)
- S100A9: (cell type enriched, 540718.9 nCPM)
- S100P: (cell type enhanced, 9537.5 nCPM)
- SACK1A (scaffolding CK1 anchoring protein A): (group enriched, 1358.6 nCPM)
- SACK1C: (cell type enhanced, 43.5 nCPM)
- SACK1D: (group enriched, 561.4 nCPM)
- SACK1G: (cell type enhanced, 76.9 nCPM)
- SAMD10: (cell type enhanced, 51.0 nCPM)
- SAMD9: (cell type enriched, 1776.8 nCPM)
- SASH1: (cell type enhanced, 1790.7 nCPM)
- SBSN (suprabasin): (cell type enriched, 13875.4 nCPM)
- SCAMP2: (cell type enhanced, 394.7 nCPM)
- SCD: (cell type enhanced, 705.3 nCPM)
- SCEL: (cell type enriched, 7219.7 nCPM)
- SCNN1A: (cell type enhanced, 424.6 nCPM)
- SCNN1B: (cell type enhanced, 990.3 nCPM)
- SCNN1G: (cell type enhanced, 184.0 nCPM)
- SCOC: (cell type enhanced, 484.9 nCPM)
- SCP2 (sterol carrier protein 2): (cell type enhanced, 1043.5 nCPM)
- SDC1 (syndecan 1): (cell type enhanced, 1998.8 nCPM)
- SDCBP2: (cell type enhanced, 1781.9 nCPM)
- SDHC: (cell type enhanced, 406.5 nCPM)
- SDR16C5: (group enriched, 823.5 nCPM)
- SDR9C7: (group enriched, 74.8 nCPM)
- SEC24C: (cell type enhanced, 194.1 nCPM)
- SEMA3F: (cell type enhanced, 97.3 nCPM)
- SEPTIN10: (cell type enhanced, 479.9 nCPM)
- SERF2 (small EDRK-rich factor 2): (cell type enhanced, 6819.6 nCPM)
- SERINC2: (cell type enhanced, 1119.0 nCPM)
- SERPINB1: (cell type enhanced, 10956.9 nCPM)
- SERPINB11: (cell type enhanced, 205.5 nCPM)
- SERPINB12: (cell type enhanced, 14.7 nCPM)
- SERPINB13 (serpin family B member 13): (group enriched, 2013.5 nCPM)
- SERPINB2: (group enriched, 156.3 nCPM)
- SERPINB3: (cell type enhanced, 5517.0 nCPM)
- SERPINB4: (group enriched, 1423.9 nCPM)
- SERPINB5: (group enriched, 562.3 nCPM)
- SERPINB6: (cell type enhanced, 981.9 nCPM)
- SERPINB8: (cell type enhanced, 168.2 nCPM)
- SERTAD1: (cell type enhanced, 708.6 nCPM)
- SF3B3: (cell type enriched, 772.0 nCPM)
- SF3B6: (cell type enhanced, 1245.4 nCPM)
- SFN: (group enriched, 8730.6 nCPM)
- SFTA2: (group enriched, 808.8 nCPM)
- SH2D3A: (cell type enhanced, 155.7 nCPM)
- SH3BGRL2: (group enriched, 1068.6 nCPM)
- SH3BGRL3: (cell type enhanced, 5483.2 nCPM)
- SH3BP5L: (cell type enhanced, 52.9 nCPM)
- SH3GL1: (cell type enriched, 1037.9 nCPM)
- SH3GLB1: (cell type enhanced, 1111.7 nCPM)
- SH3GLB2: (cell type enhanced, 239.5 nCPM)
- SH3PXD2A: (cell type enhanced, 751.7 nCPM)
- SH3TC1: (cell type enhanced, 150.4 nCPM)
- SH3YL1: (cell type enhanced, 542.4 nCPM)
- SIM2: (cell type enhanced, 76.6 nCPM)
- SIRT7: (cell type enhanced, 497.3 nCPM)
- SLC10A5: (cell type enhanced, 6.9 nCPM)
- SLC10A6: (cell type enhanced, 80.0 nCPM)
- SLC16A3: (cell type enhanced, 585.4 nCPM)
- SLC25A23: (cell type enhanced, 144.3 nCPM)
- SLC25A39: (cell type enhanced, 643.8 nCPM)
- SLC25A43: (cell type enhanced, 239.7 nCPM)
- SLC2A1: (cell type enhanced, 672.8 nCPM)
- SLC34A3: (cell type enhanced, 15.1 nCPM)
- SLC35C1: (cell type enriched, 293.6 nCPM)
- SLC37A2: (cell type enhanced, 70.7 nCPM)
- SLC39A2: (cell type enhanced, 33.8 nCPM)
- SLC44A3: (cell type enhanced, 257.5 nCPM)
- SLC46A2 (solute carrier family 46 member 2): (cell type enhanced, 40.8 nCPM)
- SLC48A1: (cell type enhanced, 104.8 nCPM)
- SLC61A1: (cell type enhanced, 221.0 nCPM)
- SLCO4A1: (cell type enhanced, 157.7 nCPM)
- SLK: (cell type enhanced, 1015.7 nCPM)
- SLPI: (cell type enhanced, 20421.8 nCPM)
- SLURP1: (cell type enriched, 29388.4 nCPM)
- SLURP2: (cell type enriched, 39.4 nCPM)
- SMAGP: (cell type enhanced, 1505.9 nCPM)
- SMC4: (cell type enhanced, 927.7 nCPM)
- SMCO2: (cell type enhanced, 21.4 nCPM)
- SMIM15: (cell type enhanced, 234.7 nCPM)
- SMIM5: (group enriched, 1336.4 nCPM)
- SMUG1 (single-strand-selective monofunctional uracil-DNA glycosylase 1): (cell type enhanced, 166.9 nCPM)
- SNAP29: (cell type enhanced, 321.1 nCPM)
- SNCG: (cell type enhanced, 708.9 nCPM)
- SNX16: (group enriched, 248.0 nCPM)
- SNX21: (cell type enhanced, 121.7 nCPM)
- SNX24 (sorting nexin 24): (cell type enhanced, 720.1 nCPM)
- SNX3: (cell type enhanced, 1674.5 nCPM)
- SNX31: (cell type enhanced, 120.7 nCPM)
- SNX33 (sorting nexin 33): (cell type enriched, 123.1 nCPM)
- SOWAHB: (cell type enhanced, 29.2 nCPM)
- SOWAHC: (cell type enhanced, 386.1 nCPM)
- SOX15: (group enriched, 238.9 nCPM)
- SP6: (cell type enhanced, 37.3 nCPM)
- SPHK1: (cell type enhanced, 194.5 nCPM)
- SPINK5: (cell type enriched, 47706.3 nCPM)
- SPINK6 (serine peptidase inhibitor Kazal type 6): (group enriched, 28.1 nCPM)
- SPINK7: (cell type enriched, 24074.9 nCPM)
- SPINK8: (cell type enhanced, 70.3 nCPM)
- SPINT1: (group enriched, 2822.0 nCPM)
- SPNS2: (cell type enriched, 627.4 nCPM)
- SPRR1A (small proline rich protein 1A): (cell type enriched, 97189.8 nCPM)
- SPRR1B (small proline rich protein 1B): (cell type enriched, 37246.9 nCPM)
- SPRR2A: (cell type enriched, 42736.4 nCPM)
- SPRR2B: (cell type enriched, 741.2 nCPM)
- SPRR2D: (cell type enriched, 24737.1 nCPM)
- SPRR2E: (cell type enriched, 26216.4 nCPM)
- SPRR2F: (group enriched, 2322.5 nCPM)
- SPRR3: (cell type enriched, 490164.6 nCPM)
- SPRR5: (cell type enriched, 128.7 nCPM)
- SPSB3: (cell type enhanced, 618.6 nCPM)
- SPTLC1: (cell type enhanced, 738.2 nCPM)
- SPTSSB: (group enriched, 176.2 nCPM)
- SQLE: (cell type enhanced, 378.9 nCPM)
- SQOR: (cell type enhanced, 685.3 nCPM)
- SREK1IP1: (cell type enhanced, 966.4 nCPM)
- SRP68: (cell type enhanced, 301.1 nCPM)
- SRPX2: (cell type enhanced, 478.6 nCPM)
- SRSF5: (cell type enhanced, 3025.3 nCPM)
- SSH3: (cell type enhanced, 84.3 nCPM)
- SSNA1: (cell type enhanced, 471.7 nCPM)
- SSU72: (cell type enhanced, 821.9 nCPM)
- ST14: (cell type enhanced, 546.6 nCPM)
- ST3GAL4: (group enriched, 1313.8 nCPM)
- ST6GALNAC1: (cell type enhanced, 309.6 nCPM)
- STAP2: (cell type enhanced, 378.7 nCPM)
- STARD5: (cell type enhanced, 44.3 nCPM)
- STK24: (cell type enhanced, 1281.0 nCPM)
- STK38L: (cell type enhanced, 396.5 nCPM)
- STMP1 (short transmembrane mitochondrial protein 1): (cell type enhanced, 2119.3 nCPM)
- STUB1: (cell type enhanced, 478.2 nCPM)
- STX10: (cell type enhanced, 171.1 nCPM)
- STX19: (cell type enhanced, 90.3 nCPM)
- STYK1: (cell type enhanced, 76.6 nCPM)
- STYXL1: (cell type enhanced, 170.8 nCPM)
- SUCLG1: (cell type enhanced, 644.6 nCPM)
- SULT2B1: (group enriched, 3869.3 nCPM)
- SUSD4: (cell type enhanced, 230.1 nCPM)
- SYNGR1: (cell type enhanced, 430.5 nCPM)
- SYPL1 (synaptophysin like 1): (cell type enhanced, 636.0 nCPM)
- SYTL1: (cell type enhanced, 375.2 nCPM)
- TACSTD2 (tumor associated calcium signal transducer 2): (cell type enhanced, 17505.8 nCPM)
- TALDO1: (cell type enhanced, 2295.8 nCPM)
- TAX1BP1: (cell type enhanced, 2242.6 nCPM)
- TAX1BP3: (cell type enhanced, 849.8 nCPM)
- TBC1D20: (cell type enhanced, 222.8 nCPM)
- TBL3: (group enriched, 252.1 nCPM)
- TBX6 (T-box transcription factor 6): (cell type enhanced, 29.4 nCPM)
- TECR: (cell type enhanced, 1246.2 nCPM)
- TENT5B: (cell type enhanced, 380.1 nCPM)
- TGFA: (cell type enhanced, 305.9 nCPM)
- TGM1: (group enriched, 98.5 nCPM)
- TGM3: (cell type enriched, 848.4 nCPM)
- TGM5: (cell type enriched, 133.8 nCPM)
- TGM7: (group enriched, 42.9 nCPM)
- TICAM1: (cell type enhanced, 404.5 nCPM)
- TIFA: (cell type enhanced, 127.5 nCPM)
- TIMM8B: (cell type enhanced, 704.2 nCPM)
- TINCR: (group enriched, 360.9 nCPM)
- TIPE3: (cell type enhanced, 89.8 nCPM)
- TJP3: (cell type enhanced, 313.3 nCPM)
- TLNRD1 (talin rod domain containing 1): (cell type enhanced, 107.3 nCPM)
- TM4SF1: (cell type enhanced, 3676.8 nCPM)
- TM7SF2: (cell type enhanced, 509.0 nCPM)
- TMBIM1: (cell type enhanced, 1555.8 nCPM)
- TMBIM6: (cell type enhanced, 2842.8 nCPM)
- TMC1: (cell type enhanced, 316.0 nCPM)
- TMED10: (cell type enhanced, 950.0 nCPM)
- TMED3: (cell type enhanced, 1057.7 nCPM)
- TMEM11: (cell type enhanced, 160.7 nCPM)
- TMEM127: (cell type enhanced, 166.5 nCPM)
- TMEM134: (cell type enhanced, 872.8 nCPM)
- TMEM147 (transmembrane protein 147): (cell type enhanced, 702.6 nCPM)
- TMEM154: (cell type enhanced, 1271.4 nCPM)
- TMEM171: (cell type enhanced, 74.6 nCPM)
- TMEM184A: (cell type enhanced, 413.0 nCPM)
- TMEM254: (cell type enhanced, 167.3 nCPM)
- TMEM40: (cell type enhanced, 5067.0 nCPM)
- TMEM45B: (cell type enhanced, 1167.6 nCPM)
- TMEM50A: (cell type enhanced, 835.2 nCPM)
- TMEM54: (cell type enhanced, 664.2 nCPM)
- TMEM59: (cell type enhanced, 2658.2 nCPM)
- TMEM79: (group enriched, 1075.4 nCPM)
- TMEM80: (cell type enhanced, 30.5 nCPM)
- TMEM86A: (cell type enhanced, 24.7 nCPM)
- TMEM9B: (cell type enhanced, 386.9 nCPM)
- TMIE: (cell type enhanced, 6.9 nCPM)
- TMOD3: (cell type enhanced, 1942.6 nCPM)
- TMPRSS11A (transmembrane serine protease 11A): (cell type enriched, 1411.0 nCPM)
- TMPRSS11B: (cell type enriched, 17628.5 nCPM)
- TMPRSS11D: (cell type enriched, 3693.4 nCPM)
- TMPRSS11E: (group enriched, 676.3 nCPM)
- TMPRSS11F: (cell type enriched, 287.0 nCPM)
- TMPRSS13: (cell type enhanced, 97.6 nCPM)
- TMPRSS4: (cell type enhanced, 549.4 nCPM)
- TNFSF10: (cell type enhanced, 805.4 nCPM)
- TNFSF18: (cell type enhanced, 16.9 nCPM)
- TNIP1: (cell type enhanced, 665.8 nCPM)
- TOLLIP (toll interacting protein): (cell type enhanced, 453.4 nCPM)
- TOM1: (cell type enhanced, 627.3 nCPM)
- TP53I3: (cell type enhanced, 897.4 nCPM)
- TP53INP2: (cell type enhanced, 326.4 nCPM)
- TPD52L1: (cell type enhanced, 1258.2 nCPM)
- TPI1: (cell type enhanced, 5404.6 nCPM)
- TPM4 (tropomyosin 4): (cell type enhanced, 2395.1 nCPM)
- TPRG1: (group enriched, 2784.8 nCPM)
- TPT1: (cell type enhanced, 28843.4 nCPM)
- TPTEP2-CSNK1E: (cell type enhanced, 407.6 nCPM)
- TRABD: (cell type enhanced, 198.0 nCPM)
- TRADD: (cell type enhanced, 141.2 nCPM)
- TRAPPC3: (cell type enhanced, 476.0 nCPM)
- TREX2: (cell type enriched, 91.8 nCPM)
- TRIB3: (cell type enhanced, 58.1 nCPM)
- TRIM29: (group enriched, 1446.3 nCPM)
- TRIM7: (cell type enhanced, 157.6 nCPM)
- TRIOBP: (cell type enhanced, 340.1 nCPM)
- TRIP10: (cell type enriched, 1827.8 nCPM)
- TRMT44: (cell type enhanced, 160.7 nCPM)
- TRNP1: (cell type enhanced, 293.2 nCPM)
- TRPV4: (cell type enhanced, 207.7 nCPM)
- TSC22D4 (TSC22 domain family member 4): (cell type enhanced, 388.6 nCPM)
- TSPAN6: (group enriched, 1280.5 nCPM)
- TSPO: (cell type enhanced, 4707.1 nCPM)
- TST: (cell type enhanced, 404.7 nCPM)
- TTC22: (cell type enriched, 689.8 nCPM)
- TTC9: (cell type enriched, 862.7 nCPM)
- TTLL12: (cell type enhanced, 293.8 nCPM)
- TUBA1C: (cell type enhanced, 1230.3 nCPM)
- TUBB2A: (cell type enhanced, 539.0 nCPM)
- TUBB4B: (cell type enhanced, 2023.6 nCPM)
- TUBB6 (tubulin beta 6 class V): (cell type enhanced, 1568.3 nCPM)
- TUFT1: (cell type enhanced, 201.2 nCPM)
- TVP23B: (cell type enhanced, 177.7 nCPM)
- TWF1: (cell type enhanced, 270.1 nCPM)
- TXN: (cell type enhanced, 9041.3 nCPM)
- TXNDC17: (cell type enhanced, 3676.8 nCPM)
- TXNL1: (cell type enhanced, 611.8 nCPM)
- UBC: (cell type enhanced, 12836.8 nCPM)
- UBE2A: (cell type enhanced, 550.6 nCPM)
- UBE2B: (cell type enhanced, 1342.4 nCPM)
- UBE2G1: (cell type enhanced, 751.2 nCPM)
- UBE2V2: (cell type enhanced, 401.3 nCPM)
- UBL3 (ubiquitin like 3): (cell type enhanced, 1450.6 nCPM)
- UBL5: (cell type enhanced, 2232.4 nCPM)
- UFC1: (cell type enhanced, 774.5 nCPM)
- UGCG (UDP-glucose ceramide glucosyltransferase): (cell type enhanced, 1018.5 nCPM)
- ULBP2: (cell type enhanced, 15.5 nCPM)
- ULK3: (cell type enhanced, 258.5 nCPM)
- UNC93A: (group enriched, 38.3 nCPM)
- UPK1A: (group enriched, 248.2 nCPM)
- UPK3B: (group enriched, 28.4 nCPM)
- UPP1: (cell type enriched, 2390.0 nCPM)
- UPRT: (cell type enhanced, 105.1 nCPM)
- UQCC3: (cell type enhanced, 292.7 nCPM)
- USH1G: (cell type enhanced, 10.3 nCPM)
- USP6NL: (cell type enhanced, 868.9 nCPM)
- VAMP3: (cell type enhanced, 297.7 nCPM)
- VAMP8 (vesicle associated membrane protein 8): (cell type enhanced, 2859.8 nCPM)
- VAT1: (cell type enhanced, 474.2 nCPM)
- VDAC1: (cell type enhanced, 933.9 nCPM)
- VDAC2 (voltage dependent anion channel 2): (cell type enhanced, 1709.1 nCPM)
- VMA22: (cell type enhanced, 239.3 nCPM)
- VPS25: (cell type enhanced, 277.2 nCPM)
- VPS4B: (cell type enhanced, 1139.3 nCPM)
- VSIG10L: (cell type enriched, 1032.8 nCPM)
- VSIG2: (cell type enhanced, 398.5 nCPM)
- VTI1B: (cell type enhanced, 419.3 nCPM)
- WASF2: (cell type enhanced, 1004.7 nCPM)
- WDR26: (cell type enhanced, 880.7 nCPM)
- WDR55: (cell type enhanced, 76.1 nCPM)
- WFDC12: (group enriched, 27.5 nCPM)
- XG: (cell type enhanced, 253.3 nCPM)
- YIPF3: (cell type enhanced, 342.2 nCPM)
- YIPF4: (cell type enhanced, 550.8 nCPM)
- YKT6: (cell type enhanced, 170.3 nCPM)
- YOD1: (cell type enhanced, 611.5 nCPM)
- ZBED2: (cell type enhanced, 156.4 nCPM)
- ZBTB7B: (cell type enhanced, 152.4 nCPM)
- ZDHHC12: (cell type enhanced, 228.5 nCPM)
- ZDHHC13: (cell type enhanced, 487.7 nCPM)
- ZDHHC5: (cell type enhanced, 155.9 nCPM)
- ZFAND2B: (cell type enhanced, 290.5 nCPM)
- ZFP36: (cell type enhanced, 4461.4 nCPM)
- ZFYVE19: (cell type enhanced, 127.7 nCPM)
- ZFYVE21 (zinc finger FYVE-type containing 21): (cell type enhanced, 320.5 nCPM)
- ZMAT2: (cell type enhanced, 370.9 nCPM)
- ZMAT5: (cell type enhanced, 168.6 nCPM)
- ZNF101: (cell type enhanced, 67.5 nCPM)
- ZNF117: (cell type enhanced, 122.0 nCPM)
- ZNF185: (cell type enhanced, 1653.1 nCPM)
- ZNF212: (cell type enhanced, 110.7 nCPM)
- ZNF416: (cell type enhanced, 26.8 nCPM)
- ZNF426: (cell type enriched, 413.6 nCPM)
- ZNF431: (cell type enhanced, 794.4 nCPM)
- ZNF524: (cell type enhanced, 141.4 nCPM)
- ZNF561: (cell type enhanced, 118.9 nCPM)
- ZNF562: (cell type enhanced, 192.2 nCPM)
- ZNF662 (zinc finger protein 662): (cell type enhanced, 4.9 nCPM)
- ZNF681: (cell type enhanced, 37.3 nCPM)
- ZNF750: (cell type enhanced, 412.3 nCPM)
- ZNF770: (cell type enhanced, 292.9 nCPM)
- ZNF780A: (cell type enhanced, 26.7 nCPM)
- ZNF823: (cell type enhanced, 125.3 nCPM)
- ZNF836: (cell type enhanced, 7.9 nCPM)
- ZNF92: (cell type enhanced, 92.8 nCPM)
- ZNRF1: (cell type enhanced, 484.8 nCPM)
- ZYG11A: (group enriched, 30.6 nCPM)
